microRNA set: GFAP
Species: Mus musculus
Database: miEAA, miRTarBase mature

microRNAs (1):
- mmu-miR-342-5p
